# GOMF_ACETALDEHYDE_DEHYDROGENASE_NADPLUS_ACTIVITY

Organism: Mus musculus
Source: MSigDB 2026.2.Mm, GO molecular function

acetaldehyde dehydrogenase (NAD+) activity

Members (5):
Aldh1b1, Aldh9a1, Aldh1a1, Aldh2, Aldh1a7

Exact source: GO:0140087
